microRNA set: NONHSAG001079
Species: Homo sapiens
Database: miEAA, NPInter precursor

microRNAs (7):
hsa-mir-137 hsa-mir-191 hsa-mir-194-2 hsa-mir-24-1 hsa-mir-29c hsa-mir-32 hsa-mir-6807
